GOBP_POSITIVE_REGULATION_OF_INSULIN_SECRETION
Mus musculus, MSigDB 2026.2.Mm, GO biological process

positive regulation of insulin secretion

Exact source: GO:0032024

Members (114):
- Tm7sf3 (transmembrane 7 superfamily member 3)
- Pla2g6 (phospholipase A2, group VI)
- Trpm4 (transient receptor potential cation channel, subfamily M, member 4)
- Gprc6a (G protein-coupled receptor, family C, group 6, member A)
- Gck (glucokinase)
- Nlgn2 (neuroligin 2)
- Hif1a (hypoxia inducible factor 1, alpha subunit)
- Casr (calcium-sensing receptor)
- Ppp3cb (protein phosphatase 3, catalytic subunit, beta isoform)
- Gpr27 (G protein-coupled receptor 27)
- Cacna1d (calcium channel, voltage-dependent, L type, alpha 1D subunit)
- Abat (4-aminobutyrate aminotransferase)
- Irs2 (insulin receptor substrate 2)
- Gipr (gastric inhibitory polypeptide receptor)
- Adcy8 (adenylate cyclase 8)
- Cartpt (CART prepropeptide)
- Gpr39 (G protein-coupled receptor 39)
- Gcg (glucagon)
- Doc2b (double C2, beta)
- Nadk (NAD kinase)
- Pck2 (phosphoenolpyruvate carboxykinase 2 (mitochondrial))
- Mpc2 (mitochondrial pyruvate carrier 2)
- Sox4 (SRY (sex determining region Y)-box 4)
- Trpm2 (transient receptor potential cation channel, subfamily M, member 2)
- Acsl4 (acyl-CoA synthetase long-chain family member 4)
- Myrip (myosin VIIA and Rab interacting protein)
- Abcc8 (ATP-binding cassette, sub-family C member 8)
- Pfkfb1 (6-phosphofructo-2-kinase/fructose-2,6-biphosphatase 1)
- Psmd9 (proteasome (prosome, macropain) 26S subunit, non-ATPase, 9)
- Mcu (mitochondrial calcium uniporter)
- Rac1 (Rac family small GTPase 1)
- Sirt1 (sirtuin 1)
- Sirt6 (sirtuin 6)
- C1qtnf12 (C1q and tumor necrosis factor related 12)
- Vsnl1 (visinin-like 1)
- Lrrc8a (leucine rich repeat containing 8A VRAC subunit A)
- Cacng4 (calcium channel, voltage-dependent, gamma subunit 4)
- Glud1 (glutamate dehydrogenase 1)
- Glp1r (glucagon-like peptide 1 receptor)
- Ffar1 (free fatty acid receptor 1)
- Stx4a (syntaxin 4A (placental))
- Nkx6-1 (NK6 homeobox 1)
- Osbp (oxysterol binding protein)
- Ncoa6 (nuclear receptor coactivator 6)
- Slc2a2 (solute carrier family 2 (facilitated glucose transporter), member 2)
- Bad (BCL2-associated agonist of cell death)
- Oga (O-GlcNAcase)
- Kif5b (kinesin family member 5B)
- Gpr68 (G protein-coupled receptor 68)
- Isl1 (ISL1 transcription factor, LIM/homeodomain)
- Camk2n1 (calcium/calmodulin-dependent protein kinase II inhibitor 1)
- Serp1 (stress-associated endoplasmic reticulum protein 1)
- Cacna2d1 (calcium channel, voltage-dependent, alpha2/delta subunit 1)
- Cask (calcium/calmodulin dependent serine protein kinase)
- Dynll1 (dynein light chain LC8-type 1)
- Jak2 (Janus kinase 2)
- Oxct1 (3-oxoacid CoA transferase 1)
- Rph3al (rabphilin 3A-like (without C2 domains))
- Tardbp (TAR DNA binding protein)
- Glrx (glutaredoxin)
- Nr1h4 (nuclear receptor subfamily 1, group H, member 4)
- Hcfc1 (host cell factor C1)
- Mrgpre (MAS-related GPR, member E)
- Gja1 (gap junction protein, alpha 1)
- Lrp1 (low density lipoprotein receptor-related protein 1)
- Gper1 (G protein-coupled estrogen receptor 1)
- Cacna1c (calcium channel, voltage-dependent, L type, alpha 1C subunit)
- Cacna1e (calcium channel, voltage-dependent, R type, alpha 1E subunit)
- Abcg1 (ATP binding cassette subfamily G member 1)
- Tcf7l2 (transcription factor 7 like 2, T cell specific, HMG box)
- Agt (angiotensinogen)
- Neurod1 (neurogenic differentiation 1)
- Prkce (protein kinase C, epsilon)
- Blk (Blk proto-oncogene, Src family tyrosine kinase)
- C2cd2l (C2 calcium-dependent domain containing 2-like)
- Hnf1a (HNF1 homeobox A)
- Nnat (neuronatin)
- Ucn3 (urocortin 3)
- Prkn (parkin RBR E3 ubiquitin protein ligase)
- Slc30a8 (solute carrier family 30 (zinc transporter), member 8)
- Pfkm (phosphofructokinase, muscle)
- Nr0b2 (nuclear receptor subfamily 0, group B, member 2)
- Aldoa (aldolase A, fructose-bisphosphate)
- Cd38 (CD38 antigen)
- Arrb1 (arrestin, beta 1)
- Pdx1 (pancreatic and duodenal homeobox 1)
- Lepr (leptin receptor)
- Glul (glutamate-ammonia ligase)
- Gpld1 (glycosylphosphatidylinositol specific phospholipase D1)
- Tunar (Tcl1 upstream neural differentiation associated RNA)
- Fto (FTO alpha-ketoglutarate dependent dioxygenase)
- Atg7 (autophagy related 7)
- Ghrl (ghrelin)
- Trpa1 (transient receptor potential cation channel, subfamily A, member 1)
- Sirt3 (sirtuin 3)
- Gnas (GNAS complex locus)
- Mlxipl (MLX interacting protein-like)
- Camp (cathelicidin antimicrobial peptide)
- Rfx6 (regulatory factor X, 6)
- Crh (corticotropin releasing hormone)
- Pfkfb2 (6-phosphofructo-2-kinase/fructose-2,6-biphosphatase 2)
- Aacs (acetoacetyl-CoA synthetase)
- Sybu (syntabulin (syntaxin-interacting))
- Baiap3 (BAI1-associated protein 3)
- Gip (gastric inhibitory polypeptide)
- Trpm5 (transient receptor potential cation channel, subfamily M, member 5)
- Myh9 (myosin, heavy polypeptide 9, non-muscle)
- Slc25a12 (solute carrier family 25 (mitochondrial carrier, Aralar), member 12)
- Trh (thyrotropin releasing hormone)
- Capn10 (calpain 10)
- Rbp4 (retinol binding protein 4, plasma)
- Ppard (peroxisome proliferator activator receptor delta)
- Efna5 (ephrin A5)
- Bglap2 (bone gamma-carboxyglutamate protein 2)
